Organism: Homo sapiens
Source: miEAA, miRTarBase mature

microRNAs (22):
hsa-miR-1236-3p hsa-miR-193b-3p hsa-miR-24-3p hsa-miR-3183 hsa-miR-328-3p hsa-miR-4476 hsa-miR-4723-3p hsa-miR-4749-3p hsa-miR-4778-3p hsa-miR-5007-3p hsa-miR-506-5p hsa-miR-5571-5p hsa-miR-6074 hsa-miR-6515-3p hsa-miR-6715b-3p hsa-miR-6758-3p hsa-miR-6769a-3p hsa-miR-6769b-3p hsa-miR-6828-5p hsa-miR-6876-5p hsa-miR-6892-3p hsa-miR-892c-5p

microRNA set: TYW3
